Organism: Escherichia coli K-12
Source: Gene Ontology annotations
Aspect: molecular function
Evidence codes: IEA electronic annotation

Genes annotated directly (1):
- ygdG: enables, IEA

Further genes annotated to more specific terms (1):
cas1

GO term: flap endonuclease activity
Catalysis of the cleavage of a flap structure in DNA, but not other DNA structures; processes the ends of Okazaki fragments in lagging strand DNA synthesis.
Identifier: GO:0048256
Parent terms: is a DNA endonuclease activity; is a hydrolase activity, acting on ester bonds
Child terms with annotated genes: 5'-flap endonuclease activity (2)
